Therapeutic Target Database, clinical trial target

Drugs by highest clinical status
Phase 2: AKB-9778 (modulator)

Function: Plays an important role in blood vessel remodeling and angiogenesis. Not necessary for the initial formation of blood vessels, but is essential for their maintenance and remodeling. Can induce dephosphorylation of TEK/TIE2, CDH5/VE-cadherin and KDR/VEGFR-2. Regulates angiopoietin-TIE2 signaling in endothelial cells. Acts as a negative regulator of TIE2, and controls TIE2 driven endothelial cell proliferation, which in turn affects blood vessel remodeling during embryonic development and determines blood vessel size during perinatal growth. Essential for the maintenance of endothelial cell contact integrity and for the adhesive function of VE-cadherin in endothelial cells and this requires the presence of plakoglobin.
EC number: EC 3.1.3.48
Class: Phosphoric monoester hydrolase
Synonyms: Vascular endothelial protein tyrosine phosphatase; VE-PTP; Receptor-type tyrosine-protein phosphatase beta; R-PTP-beta; PTPRB
Gene: PTPRB
Target: Protein tyrosine phosphatase beta (PTPRB)
